HCC2108
Homo sapiens, Harmonizome dataset CCLE Cell Line Gene Mutation Profiles

cell line derived from lung (Cancer Cell Line Encyclopedia)

Set type: cell line
Association: gene-cell line associations by mutation of gene in cell line
Measurement: gene mutation by hybrid capture sequencing

Genes (53):
PIK3C2G TRPS1 RPS6KB2 HECW1 TP53 MAML3 UNC13C CFI FUS BUB1B MSH6 MAP3K1 COL14A1 MAP3K14 GRIA3 TLK1 DST PDE4DIP TRPM6 BCL6 ILK KAT6B NTRK1 MLLT3 RECQL4
RIMS2 STK11 NCAM1 ITPR2 ALPK1 TP63 HMMR CDK11B NR1H2 TRIM33 PCM1 EIF4E NPRL2 EP300 ADAM28 CLTCL1 ERBB4 CDK7 ADGRG4 FMO4 KSR2 FBN2 SET CEP43 LRP1B
IL21R VEGFC KRAS
